Set: CBC1592 (ERBB2)
Species: Homo sapiens
Database: Harmonizome dataset NURSA Protein Complexes
Set type: protein complex
Association: protein-protein complex associations by identification of protein in complex recovered using IP-MS
Measurement: protein complex by immuno-precipitation followed by mass spectrometry

Genes (36):
- CLTC (clathrin heavy chain)
- HSP90AB1 (heat shock protein 90 alpha family class B member 1)
- HSPA8 (heat shock protein family A (Hsp70) member 8)
- PSME3 (proteasome activator subunit 3)
- EPRS1 (glutamyl-prolyl-tRNA synthetase 1)
- EEF1A2 (eukaryotic translation elongation factor 1 alpha 2)
- RILPL1 (Rab interacting lysosomal protein like 1)
- HNRNPU (heterogeneous nuclear ribonucleoprotein U)
- HSPA6 (heat shock protein family A (Hsp70) member 6)
- ARHGEF7 (Rho guanine nucleotide exchange factor 7)
- TUBB (tubulin beta class I)
- TUBA3E (tubulin alpha 3e)
- RPS27A (ribosomal protein S27a)
- TUBA1B (tubulin alpha 1b)
- GIT2 (GIT ArfGAP 2)
- TUBB4B (tubulin beta 4B class IVb)
- HSPA5 (heat shock protein family A (Hsp70) member 5)
- PRMT3 (protein arginine methyltransferase 3)
- AKAP8 (A-kinase anchoring protein 8)
- HSPA1B (heat shock protein family A (Hsp70) member 1B)
- H2AC8 (H2A clustered histone 8)
- ARHGEF18 (Rho/Rac guanine nucleotide exchange factor 18)
- ARFGEF1 (ARF guanine nucleotide exchange factor 1)
- IMPDH2 (inosine monophosphate dehydrogenase 2)
- GIT1 (GIT ArfGAP 1)
- IQGAP1 (IQ motif containing GTPase activating protein 1)
- ARHGEF28 (Rho guanine nucleotide exchange factor 28)
- PAK1 (p21 (RAC1) activated kinase 1)
- DPY30 (dpy-30 histone methyltransferase complex regulatory subunit)
- HSP90AA1 (heat shock protein 90 alpha family class A member 1)
- YAP1 (Yes1 associated transcriptional regulator)
- LOC100130283 (uncharacterized LOC100130283)
- ARHGEF6 (Rac/Cdc42 guanine nucleotide exchange factor 6)
- FUOM (fucose mutarotase)
- SERPINA12 (serpin family A member 12)
- C4B (complement C4B (Chido/Rodgers blood group))
